# L-lysine import across plasma membrane

Organism: Escherichia coli K-12
Source: Gene Ontology annotations
Aspect: biological process
Evidence codes: IMP mutant phenotype

The directed movement of L-lysine from outside of a cell, across the plasma membrane and into the cytosol.

Genes annotated directly (1):
- lysP (lysine:H(+) symporter): acts upstream of or within, IMP PMID:1315732

Identifier: GO:0097639
Synonyms: L-lysine import into cell
Parent terms: is a amino acid import across plasma membrane; is a L-lysine transmembrane transport
